Organism: Mus musculus
Source: Enrichr library MGI Mammalian Phenotype 2017
Set type: genes associated with a phenotype

Genes (9):
- Cacna1s (calcium channel, voltage-dependent, L type, alpha 1S subunit)
- Cln8 (CLN8 transmembrane ER and ERGIC protein)
- Eef1a2 (eukaryotic translation elongation factor 1 alpha 2)
- Glrb (glycine receptor, beta subunit)
- Kif1b (kinesin family member 1B)
- Olig2 (oligodendrocyte transcription factor 2)
- Pla2g6 (phospholipase A2, group VI)
- Ttpa (tocopherol (alpha) transfer protein)
- Vegfa (vascular endothelial growth factor A)

Set: MP:0005112 abnormal spinal cord ventral horn morphology
